Organism: Homo sapiens
Source: miEAA, GO Annotations indirect mature

microRNAs (54):
hsa-miR-142-3p, hsa-miR-4517, hsa-miR-4465, hsa-miR-218-5p, hsa-miR-200b-3p, hsa-miR-122b-5p, hsa-miR-216a-3p, hsa-miR-93-5p, hsa-miR-193b-3p, hsa-miR-548e-5p, hsa-miR-4507, hsa-miR-194-3p, hsa-miR-1271-5p, hsa-miR-148b-3p, hsa-miR-376a-5p, hsa-miR-29b-3p, hsa-miR-511-3p, hsa-miR-335-5p, hsa-miR-767-5p, hsa-miR-498-5p, hsa-miR-4280, hsa-miR-182-5p, hsa-miR-5583-3p, hsa-miR-3691-3p, hsa-miR-4743-3p,
hsa-miR-4677-3p, hsa-miR-29a-3p, hsa-miR-1297, hsa-miR-3940-5p, hsa-miR-96-5p, hsa-miR-8061, hsa-miR-595, hsa-miR-4760-5p, hsa-miR-6830-3p, hsa-miR-410-5p, hsa-miR-889-3p, hsa-miR-4470, hsa-miR-29c-3p, hsa-miR-29b-2-5p, hsa-miR-6888-3p, hsa-miR-26a-5p, hsa-miR-3120-5p, hsa-miR-3681-3p, hsa-miR-132-3p, hsa-miR-124-3p, hsa-miR-6793-5p, hsa-miR-128-3p, hsa-miR-9-5p, hsa-miR-192-5p, hsa-miR-26b-5p,
hsa-miR-511-5p, hsa-miR-4679, hsa-miR-5697, hsa-miR-30a-5p

microRNA set: protein-lysine 6-oxidase activity (GO:0004720)
